X-linked congenital hemolytic anemia
Mus musculus, Alliance of Genome Resources disease annotations

A congenital hemolytic anemia characterized by mild congenital hemolytic anemia without morphologic red cell abnormalities that has material basis in hemizygous mutation in the ATP11C gene on chromosome Xq27.1.

Identifier: DOID:0111846
Synonyms: ATP11C-RELATED CONDITION; HACXL
Parent terms: is a X-linked recessive disease; is a congenital hemolytic anemia
Evidence codes: IEA electronic annotation

Associated genes (1):
- Atp11c (ATPase, class VI, type 11C): implicated via orthology, IEA based on ATP11C (Hsa)
